# spinocerebellar ataxia 37

Organism: Caenorhabditis elegans
Source: Alliance of Genome Resources disease annotations
Evidence codes: IEA electronic annotation

An autosomal dominant cerebellar ataxia that is characterized by progressive ataxia and dysarthria, presenting in mid-adulthood, and has material basis in mutation to the DAB1 gene.

Associated genes (1):
- dab-1 (PID domain-containing protein): implicated via orthology, IEA based on DAB1 (Hsa)

Identifier: DOID:0050984
Synonyms: SCA37; spinocerebellar ataxia type 37
Parent terms: is a autosomal dominant cerebellar ataxia
